Organism: Homo sapiens
Source: Enrichr library Rare Diseases AutoRIF Gene Lists
Set type: genes associated with a disease
Resource: https://amp.pharm.mssm.edu/geneshot/

Genes (35):
- SGK1 (serum/glucocorticoid regulated kinase 1)
- GNB3 (G protein subunit beta 3)
- DCT (dopachrome tautomerase)
- GATC (glutamyl-tRNA amidotransferase subunit C)
- CA2 (carbonic anhydrase 2)
- SCNN1A (sodium channel epithelial 1 subunit alpha)
- SLC4A4 (solute carrier family 4 member 4)
- WNT4 (Wnt family member 4)
- SCNN1G (sodium channel epithelial 1 subunit gamma)
- SLC4A1 (solute carrier family 4 member 1 (Diego blood group))
- STK39 (serine/threonine kinase 39)
- CFTR (CF transmembrane conductance regulator)
- SLC12A3 (solute carrier family 12 member 3)
- SCNN1B (sodium channel epithelial 1 subunit beta)
- CYP17A1 (cytochrome P450 family 17 subfamily A member 1)
- CLCNKB (chloride voltage-gated channel Kb)
- WNK1 (WNK lysine deficient protein kinase 1)
- WNK4 (WNK lysine deficient protein kinase 4)
- GAL (galanin and GMAP prepropeptide)
- ERAS (ES cell expressed Ras)
- WNK2 (WNK lysine deficient protein kinase 2)
- OSR1 (odd-skipped related transcription factor 1)
- EGF (epidermal growth factor)
- CLDN4 (claudin 4)
- TAT (tyrosine aminotransferase)
- CUL3 (cullin 3)
- MARS1 (methionyl-tRNA synthetase 1)
- C3 (complement C3)
- CGA (glycoprotein hormones, alpha polypeptide)
- KLHL3 (kelch like family member 3)
- COIL (coilin)
- KCNJ1 (potassium inwardly rectifying channel subfamily J member 1)
- NR3C2 (nuclear receptor subfamily 3 group C member 2)
- MAP3K15 (mitogen-activated protein kinase kinase kinase 15)
- SRC (SRC proto-oncogene, non-receptor tyrosine kinase)

Gene list: Pseudohypoaldosteronism type 1 autosomal dominant
